Organism: Drosophila melanogaster
Source: Alliance of Genome Resources curated wild-type expression

Genes expressed here (1):
- so (sine oculis): (third instar larval stage, in situ reporter) PMID:18089014

Structure: embryonic/larval superior clamp
Larval synaptic neuropil domain located posterior to the medial lobe of the mushroom body and the larval crepine (Hartenstein et al., 2015). It is the larval counterpart of the adult superior clamp (medial and lateral inferior protocerebrum) (Pereanu et al., 2010).
Identifier: FBbt:00111204
Synonyms: larval superior clamp
Parent terms: is a synaptic neuropil domain; part of larval inferior protocerebrum
